# response to acetylcholine

Organism: Sus scrofa
Source: Gene Ontology annotations
Aspect: biological process
Evidence codes: IEA electronic annotation

Any process that results in a change in state or activity of a cell or an organism (in terms of movement, secretion, enzyme production, gene expression, etc.) as a result of an acetylcholine stimulus.

Genes annotated directly (2):
- FBN1 (fibrillin 1): involved in, IEA
- EDNRA (endothelin receptor type A): involved in, IEA

Further genes annotated to more specific terms (33):
- CHRNA3 (cholinergic receptor nicotinic alpha 3 subunit)
- GNAQ (G protein subunit alpha q)
- LOC100512810 (acetylcholine receptor subunit epsilon)
- CHRNA2 (cholinergic receptor nicotinic alpha 2 subunit)
- CHRM2 (cholinergic receptor muscarinic 2)
- CHRNA6 (cholinergic receptor nicotinic alpha 6 subunit)
- CHRM5 (cholinergic receptor muscarinic 5)
- CHRM3 (cholinergic receptor muscarinic 3)
- CHRNB3 (cholinergic receptor nicotinic beta 3 subunit)
- CHRM4 (cholinergic receptor muscarinic 4)
- CHRNA5 (cholinergic receptor nicotinic alpha 5 subunit)
- CHRND (cholinergic receptor nicotinic delta subunit)
- CHRNA1 (cholinergic receptor nicotinic alpha 1 subunit)
- ITPR1 (inositol 1,4,5-trisphosphate receptor type 1)
- CHRM1 (cholinergic receptor muscarinic 1)
- CHRNG (cholinergic receptor nicotinic gamma subunit)
- CHRNA7 (cholinergic receptor nicotinic alpha 7 subunit)
- HRH3 (histamine receptor H3)
- GNA11 (G protein subunit alpha 11)
- OPRM1 (opioid receptor mu 1)
- CHRNA9 (cholinergic receptor nicotinic alpha 9 subunit)
- CHRNA4 (cholinergic receptor nicotinic alpha 4 subunit)
- LYPD1 (LY6/PLAUR domain containing 1)
- LYNX1 (Ly6/neurotoxin 1)
- LYPD2
- LY6H (lymphocyte antigen 6 family member H)
- CHRNA10 (cholinergic receptor nicotinic alpha 10 subunit)
- RGS10 (regulator of G protein signaling 10)
- PSCA (prostate stem cell antigen)
- CHRNB1 (cholinergic receptor nicotinic beta 1 subunit)
- ATP2B4 (ATPase plasma membrane Ca2+ transporting 4)
- CHRNB2 (cholinergic receptor nicotinic beta 2 subunit)
- A0A5G2R6Q7

Identifier: GO:1905144
Parent terms: is a response to nitrogen compound; is a response to oxygen-containing compound
Child terms with annotated genes: cellular response to acetylcholine (33)
